Organism: Homo sapiens
Source: Harmonizome dataset Pathway Commons Protein-Protein Interactions
Set type: interacting protein
Association: protein-protein associations from low-throughput or high-throughput protein-protein interaction data
Measurement: association by data aggregation

Genes (153):
FGF6, NRG1, HLA-E, AKT2, TXK, IRS1, EGF, GNG10, LGALS3, FGFR2, TYROBP, VAV1, NCKAP1, FGF7, PIK3R2, RHOA, LRRFIP1, PIK3CG, VAV3, CPSF6, GNGT1, CD19, KDR, BCR, HBEGF,
AKT1, GNG13, ITK, CBL, MYO18A, BLK, FGF4, GNB2, GNG8, YES1, AXL, ITGA4, KLB, TEC, LAT, FGF19, NRG4, GAB1, PIP5K1B, CUX1, PIP5K1C, ERBB4, LCP2, KLRK1, HSP90AA1,
FGFR3, PIK3CA, FGF22, LCK, FGF18, NRG2, GNB5, UBC, TRIM21, PIP5K1A, EREG, FYN, WASF2, PLCG1, GRB2, CDC37, ABI1, LYN, CYFIP2, FGF1, GRAP2, IRS2, FGFR1, WASF3, SRC,
CD86, GNG3, FGF23, FGFR4, PDGFRA, FGF17, PDGFA, ZMYM2, ERBB3, BAIAP2, GNG2, VAV2, B2M, CRP, CNTRL, ABI2, FGF20, SHC1, FRS2, SOS1, CEP43, GNB4, PLCG2, KLRC2, BTK,
BRK1, NRG3, AKT3, SYK, GNGT2, TRAT1, TREM2, FGF3, CRYAB, EGFR, FGF10, GNG5, FGF2, GNG11, GNB3, PTPN11, FGF5, CD80, CD28, KIT, KLRD1, FGFR1OP2, PIK3R1, PIK3R5, FGF9,
BTC, PDGFB, RAC1, PIK3R6, TRIM24, GAB2, PIK3CD, GNG4, KL, PIK3R3, GNB1, LAT2, KITLG, GNG7, FGR, PDGFRB, SH2D2A, PIK3AP1, FGF8, PDPK1, WASF1, HCK, GNG12, VEGFA, PIK3CB,
GP6, ERBB2, FGF16

Gene set: FCGR2A
Fc fragment of IgG, low affinity IIa, receptor (CD32). This gene encodes one member of a family of immunoglobulin Fc receptor genes found on the surface of many immune response cells. The protein encoded by this gene is a cell surface receptor found on phagocytic cells such as macrophages and neutrophils, and is involved in the process of phagocytosis and clearing of immune complexes. Alternative splicing results in multiple transcript variants. [provided by RefSeq, Oct 2008] (NCBI Entrez Gene Database, 2212)
Link: http://www.ncbi.nlm.nih.gov/gene/2212
